Gene list: Mycosis fungoides
Species: Homo sapiens
Database: Enrichr library Rare Diseases AutoRIF Gene Lists
Set type: genes associated with a disease
Resource: https://amp.pharm.mssm.edu/geneshot/

Genes (128):
- MAL (mal, T cell differentiation protein (MAL blood group))
- CCR6 (C-C motif chemokine receptor 6)
- HLA-DQB1 (major histocompatibility complex, class II, DQ beta 1)
- FAS (Fas cell surface death receptor)
- IL15 (interleukin 15)
- EFS (embryonal Fyn-associated substrate)
- HLA-B (major histocompatibility complex, class I, B)
- TNF (tumor necrosis factor)
- CD1A (CD1a molecule)
- GAN (gigaxonin)
- ARC (activity regulated cytoskeleton associated protein)
- GZMA (granzyme A)
- CD1C (CD1c molecule)
- HP (haptoglobin)
- CCR7 (C-C motif chemokine receptor 7)
- MUM1
- CCL26 (C-C motif chemokine ligand 26)
- CDA (cytidine deaminase)
- KY (kyphoscoliosis peptidase)
- CCR3 (C-C motif chemokine receptor 3)
- UCHL1 (ubiquitin C-terminal hydrolase L1)
- STAT3 (signal transducer and activator of transcription 3)
- CXCL12 (C-X-C motif chemokine ligand 12)
- CCR10 (C-C motif chemokine receptor 10)
- CXCL10 (C-X-C motif chemokine ligand 10)
- TOX (thymocyte selection associated high mobility group box)
- DPP4 (dipeptidyl peptidase 4)
- PLS3 (plastin 3)
- CASP3 (caspase 3)
- GATA3 (GATA binding protein 3)
- LPP (LIM domain containing preferred translocation partner in lipoma)
- CTAGE1 (cutaneous T cell lymphoma-associated antigen 1)
- TRPM2 (transient receptor potential cation channel subfamily M member 2)
- KIR3DL2 (killer cell immunoglobulin like receptor, three Ig domains and long cytoplasmic tail 2)
- FASLG (Fas ligand)
- CXCR3 (C-X-C motif chemokine receptor 3)
- STAT1 (signal transducer and activator of transcription 1)
- MSH2 (mutS homolog 2)
- CCL11 (C-C motif chemokine ligand 11)
- TIA1 (TIA1 cytotoxic granule associated RNA binding protein)
- PTEN (phosphatase and tensin homolog)
- PALM (paralemmin)
- CCL22 (C-C motif chemokine ligand 22)
- CXCL9 (C-X-C motif chemokine ligand 9)
- CD52 (CD52 molecule)
- KIR2DL2 (killer cell immunoglobulin like receptor, two Ig domains and long cytoplasmic tail 2)
- CCL27 (C-C motif chemokine ligand 27)
- CD7 (CD7 molecule)
- BAD (BCL2 associated agonist of cell death)
- PDCD1 (programmed cell death 1)
- FOXP3 (forkhead box P3)
- IFNG (interferon gamma)
- POMC (proopiomelanocortin)
- SATB1 (SATB homeobox 1)
- IRF4 (interferon regulatory factor 4)
- STAT4 (signal transducer and activator of transcription 4)
- CXCL13 (C-X-C motif chemokine ligand 13)
- POR (cytochrome p450 oxidoreductase)
- C3 (complement C3)
- AGA (aspartylglucosaminidase)
- ADA (adenosine deaminase)
- IL17C (interleukin 17C)
- TP63 (tumor protein p63)
- CCR4 (C-C motif chemokine receptor 4)
- LCT (lactase)
- CD22 (CD22 molecule)
- BAX (BCL2 associated X, apoptosis regulator)
- IL10 (interleukin 10)
- CD79A (CD79a molecule)
- CD5 (CD5 molecule)
- ALK (ALK receptor tyrosine kinase)
- CD38 (CD38 molecule)
- CD19 (CD19 molecule)
- DUSP22 (dual specificity phosphatase 22)
- CCL17 (C-C motif chemokine ligand 17)
- NAV3 (neuron navigator 3)
- CDKN2A (cyclin dependent kinase inhibitor 2A)
- MYC (MYC proto-oncogene, bHLH transcription factor)
- TLE5 (TLE family member 5, transcriptional modulator)
- HECA (HECA ribonucleoprotein granule regulator)
- STAT5A (signal transducer and activator of transcription 5A)
- TG (thyroglobulin)
- PAX5 (paired box 5)
- KIT (KIT proto-oncogene, receptor tyrosine kinase)
- MLH1 (mutL homolog 1)
- MKI67 (marker of proliferation Ki-67)
- CD4 (CD4 molecule)
- BCL2 (BCL2 apoptosis regulator)
- CD24 (CD24 molecule)
- JUNB (JunB proto-oncogene, AP-1 transcription factor subunit)
- LAT (linker for activation of T cells)
- GZMB (granzyme B)
- MSN (moesin)
- CD36 (CD36 molecule (CD36 blood group))
- CD27 (CD27 molecule)
- CXCR4 (C-X-C motif chemokine receptor 4)
- IL31 (interleukin 31)
- IL2RA (interleukin 2 receptor subunit alpha)
- CTLA4 (cytotoxic T-lymphocyte associated protein 4)
- ICAM1 (intercellular adhesion molecule 1)
- BCR (BCR activator of RhoGEF and GTPase)
- VEGFC (vascular endothelial growth factor C)
- CCL21 (C-C motif chemokine ligand 21)
- ITCH (itchy E3 ubiquitin protein ligase)
- JAK3 (Janus kinase 3)
- CD2 (CD2 molecule)
- BCL6 (BCL6 transcription repressor)
- TP53 (tumor protein p53)
- CD14 (CD14 molecule)
- NODAL (nodal growth differentiation factor)
- CD34 (CD34 molecule)
- CD40 (CD40 molecule)
- BID (BH3 interacting domain death agonist)
- HLA-DRB1 (major histocompatibility complex, class II, DR beta 1)
- NOTCH1 (notch receptor 1)
- PCNA (proliferating cell nuclear antigen)
- CCL18 (C-C motif chemokine ligand 18)
- CBL (Cbl proto-oncogene)
- CD80 (CD80 molecule)
- GSS (glutathione synthetase)
- CD68 (CD68 molecule)
- MTAP (methylthioadenosine phosphorylase)
- CD28 (CD28 molecule)
- CCR5 (C-C motif chemokine receptor 5)
- CDKN2B (cyclin dependent kinase inhibitor 2B)
- CD163 (CD163 molecule)
- HLA-A (major histocompatibility complex, class I, A)
- SCT (secretin)
